Organism: Homo sapiens
Source: miEAA, miRTarBase mature

microRNAs (60):
hsa-miR-6892-3p, hsa-miR-6878-3p, hsa-miR-302a-3p, hsa-miR-642a-5p, hsa-miR-4274, hsa-miR-20a-5p, hsa-let-7b-5p, hsa-miR-1178-3p, hsa-miR-877-3p, hsa-miR-93-5p, hsa-miR-4731-5p, hsa-miR-619-5p, hsa-miR-5089-5p, hsa-miR-877-5p, hsa-miR-6504-3p, hsa-miR-186-3p, hsa-miR-512-3p, hsa-miR-6843-3p, hsa-miR-302c-3p, hsa-miR-7108-3p, hsa-miR-4667-3p, hsa-miR-4733-3p, hsa-miR-6813-3p, hsa-miR-4757-5p, hsa-miR-106a-5p,
hsa-miR-6866-5p, hsa-miR-302b-3p, hsa-miR-520g-3p, hsa-miR-2114-5p, hsa-miR-3130-3p, hsa-miR-106b-5p, hsa-miR-212-5p, hsa-miR-372-3p, hsa-miR-2276-5p, hsa-miR-519d-3p, hsa-miR-150-5p, hsa-miR-520a-3p, hsa-miR-302e, hsa-miR-20b-5p, hsa-miR-6848-3p, hsa-miR-3130-5p, hsa-miR-520c-3p, hsa-miR-302d-3p, hsa-miR-552-3p, hsa-miR-17-5p, hsa-miR-4469, hsa-miR-1470, hsa-miR-4778-3p, hsa-miR-5589-5p, hsa-miR-6793-3p,
hsa-miR-6506-5p, hsa-miR-4482-5p, hsa-miR-500b-3p, hsa-miR-520h, hsa-miR-373-3p, hsa-miR-6744-3p, hsa-miR-520b-3p, hsa-miR-526b-3p, hsa-miR-520d-3p, hsa-miR-520e-3p

microRNA set: FAM213A
